Organism: Homo sapiens
Source: DSigDB
Evidence: PubChem bioassay activity

Targets (7):
- AHR (aryl hydrocarbon receptor): Potency 24.5594 uM; AhR Potency (uM) 32.1281 uM
- BAZ2B (bromodomain adjacent to zinc finger domain 2B): Potency 50.1187 uM
- CYP1A2 (cytochrome P450 family 1 subfamily A member 2)
- CYP2C19 (cytochrome P450 family 2 subfamily C member 19): Potency 6.3096 uM
- CYP2C9 (cytochrome P450 family 2 subfamily C member 9): Potency 3.9811 uM
- CYP2D6 (cytochrome P450 family 2 subfamily D member 6 (gene/pseudogene)): Potency 25.1189 uM
- EHMT2 (euchromatic histone lysine methyltransferase 2): Potency 7.0795 uM

Compound: piroxicam
